Organism: Schizosaccharomyces pombe
Source: Gene Ontology annotations
Aspect: cellular component
Evidence codes: IDA direct assay

Genes annotated directly (1):
- sec24 (coincidence detector Sec24/Sfb2 subunit): is active in, IDA (existence overlaps mitotic M phase) PMID:18184749

GO term: equatorial cell cortex
The region of the cell cortex in a mitotically dividing cell that flanks the central spindle and corresponds to the site of actomyosin ring formation that results in cleavage furrow formation and ingression.
Identifier: GO:1990753
Parent terms: is a cell cortex region; part of cell division site
